Actinia fragacea: curated Gene Ontology annotations
Source: UniProt-GOA
Evidence codes: EXP inferred from experiment; IPI physical interaction; ISS sequence or structural similarity

identical protein binding (molecular function, GO:0042802)
- B9W5G6 (DELTA-actitoxin-Afr1a): enables, IPI with UniProtKB:B9W5G6 PMID:21300287

extracellular region (cellular component, GO:0005576)
- P0DUW8 (DELTA-actitoxin-Afr1b): located in, EXP PMID:31295915
- A0A515MEM9 (DELTA-actitoxin-Afr1e): located in, EXP PMID:31295915
- B9W5G6: located in, EXP PMID:19563820
- A0A515MEN7 (DELTA-actitoxin-Afr1c): located in, EXP PMID:31295915
- P0DUW9 (DELTA-actitoxin-Afr1d): located in, EXP PMID:31295915

nematocyst (cellular component, GO:0042151)
- P0DUW8: located in, ISS
- A0A515MEM9: located in, ISS
- B9W5G6: located in, ISS
- A0A515MEN7: located in, ISS
- P0DUW9: located in, ISS
